Organism: Homo sapiens
Source: Harmonizome dataset Tabula Sapiens Gene-Cell Associations
Set type: cell type
Association: gene-cell type associations by differential expression of gene across cell types
Measurement: gene expression by RNA-seq

Genes (100):
LCN15, PYY, TPH1, INSL5, CHGA, AVPR1B, INSM1, UCN3, FEV, SLC18A1, CRYBA2, CACNA1A, RIMBP2, SLC26A7, PCSK1N, SLC32A1, RXFP4, VGF, CHGB, SCGN, KCNB2, KCNV1, NKX2-2, GUCY2C, RTN1,
KCNJ6, CPLX2, RFX6, SCG5, SLC29A4, EYS, CELF3, FGFBP3, NEUROD1, NEUROG3, PCSK1, RAB3B, HEPACAM2, ST18, ABCC8, NOL4, SYP, CDHR3, SLC4A10, DSCAML1, AMER3, GALR1, REG4, STX1A, PAPPA2,
RAB26, PDE9A, STXBP5L, VWA5B2, HOXB9, KLB, SATB2, TTN, CDK5R2, SYT4, TPM1, SVOP, HACD1, TMEM236, SMIM24, IL17RB, NEFH, NREP, KCNH6, ZG16B, CACNA2D2, CACNA1D, EHHADH, CXXC4, AMY2B,
EEF1A2, SYT13, KLK1, NPW, CACNB2, CSTB, ETV1, MMP15, PDZK1, PBLD, ROM1, BAMBI, NEBL, EMC10, SLC25A4, RIMS2, CEP126, CNFN, LAPTM4B, PKIA, CRYZ, DNAJC12, AK4, NAV1, CHRNB2

Gene list: Large_Intestine-intestinal enteroendocrine cell
intestinal enteroendocrine cell from large intestine associated with CL_1001516 (Tabula Sapiens)
